Cell type: Oligodendrocyte precursor cell, Hippocampus
Species: Homo sapiens
Database: CellMarker 2.0
Cell Ontology: CL:0002453
Papers: Decoding the development of the human hippocampus. Nature 2020 (PMID 31942070)
Tissue: Hippocampus
Condition: normal

Marker genes (3):
- OLIG1 (oligodendrocyte transcription factor 1): experiment (PMID 31942070)
- OLIG2 (oligodendrocyte transcription factor 2): experiment (PMID 31942070)
- PDGFRA (platelet derived growth factor receptor alpha): experiment (PMID 31942070)
